GO term: exon-exon junction complex disassembly
Species: Macaca mulatta
Database: Gene Ontology annotations
Description: The disaggregation of an exon-exon junction complex into its constituent components.
Identifier: GO:1903259
Synonyms: EJC disassembly
Parent terms: is a protein-containing complex disassembly
Aspect: biological process
Evidence codes: IBA biological aspect of ancestor; IEA electronic annotation

Genes annotated directly (1):
- PYM1 (PYM homolog 1, exon junction complex associated factor): involved in, IEA; IBA
